# satellite DNA binding (GO:0003696)

Organism: Homo sapiens
Source: miEAA, GO Annotations indirect mature

microRNAs (93):
hsa-miR-922, hsa-miR-500a-5p, hsa-miR-6505-3p, hsa-miR-149-5p, hsa-miR-296-3p, hsa-miR-634, hsa-miR-6770-5p, hsa-miR-196a-5p, hsa-miR-765, hsa-miR-202-5p, hsa-miR-618, hsa-miR-96-5p, hsa-miR-4771, hsa-miR-15a-5p, hsa-miR-98-5p, hsa-miR-92b-3p, hsa-miR-3927-3p, hsa-let-7g-5p, hsa-miR-7106-5p, hsa-let-7f-5p, hsa-miR-202-3p, hsa-miR-4516, hsa-miR-331-5p, hsa-miR-3148, hsa-miR-4434,
hsa-miR-19b-3p, hsa-miR-6878-5p, hsa-miR-146a-5p, hsa-miR-1207-5p, hsa-miR-183-5p, hsa-miR-298, hsa-miR-337-3p, hsa-miR-497-5p, hsa-miR-486-5p, hsa-miR-146b-5p, hsa-miR-15b-5p, hsa-miR-182-5p, hsa-miR-3190-3p, hsa-miR-5703, hsa-miR-324-5p, hsa-miR-375-3p, hsa-miR-651-3p, hsa-miR-4530, hsa-miR-486-3p, hsa-miR-196b-5p, hsa-miR-484, hsa-let-7i-5p, hsa-miR-6888-5p, hsa-miR-221-5p, hsa-miR-92a-3p,
hsa-miR-6833-5p, hsa-miR-6721-5p, hsa-miR-7153-5p, hsa-miR-224-5p, hsa-miR-4763-3p, hsa-miR-4500, hsa-miR-3175, hsa-miR-6831-5p, hsa-miR-4678, hsa-miR-221-3p, hsa-let-7e-5p, hsa-miR-6838-5p, hsa-miR-126-5p, hsa-miR-1252-5p, hsa-miR-32-5p, hsa-miR-617, hsa-miR-424-5p, hsa-miR-302a-3p, hsa-miR-4650-3p, hsa-miR-1273h-3p, hsa-miR-615-3p, hsa-let-7d-5p, hsa-let-7a-5p, hsa-miR-4458, hsa-miR-4752,
hsa-miR-6722-3p, hsa-miR-195-5p, hsa-let-7b-5p, hsa-miR-6825-5p, hsa-let-7c-5p, hsa-miR-151a-3p, hsa-miR-499b-5p, hsa-miR-19a-3p, hsa-miR-3166, hsa-miR-1271-5p, hsa-miR-1226-3p, hsa-miR-4795-3p, hsa-miR-373-3p, hsa-miR-4779, hsa-miR-4662a-3p, hsa-miR-4289, hsa-miR-16-5p, hsa-miR-1909-3p
